Organism: Homo sapiens
Source: ChEA3 tissue library, brain
Content: genes co-expressed with the factor in samples of this tissue

Co-expressed genes (300):
SLC25A48, SCYL3, RP11-38O23.4, GBP1P1, TNFSF13B, PPM1N, SLC4A1, BTBD7P1, PLEKHA3, AC000367.1, LIPH, BTN3A2, SHOX, ZNG1C, FGF8, WASF2, RP11-354K4.1, MARVELD2, IRF2BPL, FFAR2, ATAD3C, MS4A2, DNASE1, VN1R8P, HS3ST1,
RAN, DNMT3A, CHST12, RP4-657M3.2, RPS6KA6, RBM22P2, PAQR5, RP11-484L7.1, EMP2, NKX3-1, MACC1, SIX3, MIXL1, RNF122, SLC2A4, RP5-994D16.11, RPSAP48, OR14A16, SLC60A2P1, RP5-928E24.4, KLLN, SPATA17, KRTAP10-11, PAN3, RP5-964H19.2,
OR6C76, EIF5AL1, PDE11A, RAB12, MMACHC, LRRC52, CFAP251, FEM1A, GDPGP1, VDAC1P8, PCDHGA10, LIN52, HMGB3, CDIN1, RNF168, BPNT1, AQP10, ORC6, DEFA8P, MTHFD2P1, RP11-197O8.1, RP11-93O17.2, OR11H13P, RP11-24B13.2, LYPD4,
PARD6B, CUBNP1, PPP1R3A, IGHV1OR16-1, AC002429.5, OR4K7P, RPL7AP61, SP100, RP5-1121H13.1, NEK8, RP13-644M16.2, RBMX, KIAA1210, CIMIP2A, DAW1, ZNF302, RP11-408E1.1, SPATA4, TMEM258, NEFHP1, GCNT3, ZNF688, SNRPG, RP1-69B13.2, NACA4P,
KCNJ15, RPLP0P2, GM2AP1, FOXB2, CNR2, AC005559.3, RPL12P38, RP11-44F21.4, PCDHB1, NANOGP2, SAXO1, HNRNPA1, SNRPD1, RPL23A, GCM1, CCDC170, BROX, SLC3A1, HTATSF1P1, MCMDC2, CTC-512J14.1, RPS17P17, AC008686.1, CDC42SE1, HMGN1,
RP11-366M4.19, HTR3D, TRBV23OR9-2, CA5A, TFAP4, OR6C73P, RP4-789D17.4, RP11-665E10.3, RP11-93H10.1, RP5-1050K3.3, NOG, SULT1A1, RHD, RP11-536C10.14, COMP, TMSB15A, PGBD4, AC004062.2, RP11-567B20.1, IGHV2OR16-5, TRDJ4, OR5G5P, MS4A18, DMRTB1, RP13-177J6.1,
RP13-177J6.2, RPL12P46, BNIP3P34, SCIN, RP1-127L4.10, AC024082.4, RP11-366M4.14, AC023274.6, RP13-147D17.1, TMSB4XP4, RP11-432M8.16, RP5-905H7.4, RP1-53C18.3, RP6-14C6.3, TRAJ49, NME1, MTRNR2L3, RP1-37N7.6, RPL10, RP3-499B10.3, IFNWP15, RP11-33E15.1, RP11-332E4.1, TRBV22OR9-2, MARVELD3,
NKX1-1, RP11-393K12.4, UGT1A12P, MEMO1, RP13-177J6.3, RP3-481F12.1, RP11-480G7.3, DEFA9P, RP11-478H13.4, SNRPF, RP11-449D8.3, NDUFA5P8, TRBV24OR9-2, MTCO3P1, RP11-101P17.14, RP11-160C18.4, KRTAP12-1, CHST5, LMOD3, LRRC69, YPEL5P1, RP11-432M8.20, TMTC3, DUX4L20, DUX4L22,
DUX4L23, DUX4L24, HMGN3P1, TRGV11, BTG3P1, MTCYBP9, RP11-143N13.4, ERN2, RP11-654F3.1, RP1-138A5.2, AC027124.3, MTND4P28, FGFR3P6, MTND5P34, SSX19P, SNRPFP4, TRIM72, TMEM167AP1, RPL5P2, CH17-60O17.1, CKS1B, LA16C-2F2.5, AC073850.6, IGLV3-29, RP11-119F7.6,
LL22NC03-30E12.13, RPL9P15, AQP7P5, RP11-284L19.1, PRAMEF28P, TOMM22P2, RP11-639F1.1, RP11-121C1.1, RPL39P28, KRTAP9-3, RP11-321E2.6, RP11-1113L8.7, PHKBP2, AC010468.3, GS1-466O4.3, RP11-244C20.2, AC009237.6, RP4-666O22.3, OR8L1P, RP11-715G15.2, AC006328.9, RP11-344N17.13, RP11-73B8.3, TOMM22P1, OR5H1,
IGLV3-7, CXorf51B, STMP1, CYCSP30, FCF1P9, RP1-139G21.4, IGLV3-6, RP11-43A1.1, TRAJ50, RP11-616M22.10, IGHVIII-25-1, RP11-609L23.3, RP11-266I3.7, IGFL1P2, RP11-448N3.1, RP11-432M8.3, XGY1, RP11-73B2.3, KRTAP9-4, RP11-42I10.3, RPL36P1, HNRNPDP2, TRAJ8, DUX4L1, DUX4L2,
DUX4L3, DUX4L5, DUX4L6, SMN1, OR4P4, KIR2DS5, TRAJ56, TRBV6-3, KB-1410C5.4, NME1P1, RP11-23B5.2, CT476828.1, CT476828.10, CT476828.12, CT476828.13, CT476828.14, CT476828.16, CT476828.17, CT476828.18, CT476828.19, CT476828.2, CT476828.23, CT476828.24, CT476828.25, CT476828.3

Transcription factor: PAX5 (paired box 5)
